Organism: Homo sapiens
Source: miEAA, Published cell specific mature

microRNAs (89):
- hsa-let-7g-5p
- hsa-miR-101-3p
- hsa-miR-1248
- hsa-miR-125a-5p
- hsa-miR-1273h-3p
- hsa-miR-1291
- hsa-miR-142-5p
- hsa-miR-144-5p
- hsa-miR-146a-5p
- hsa-miR-146b-5p
- hsa-miR-150-5p
- hsa-miR-1537-3p
- hsa-miR-15a-5p
- hsa-miR-16-5p
- hsa-miR-181a-5p
- hsa-miR-186-5p
- hsa-miR-190b-5p
- hsa-miR-197-3p
- hsa-miR-1976
- hsa-miR-19b-3p
- hsa-miR-223-3p
- hsa-miR-26a-5p
- hsa-miR-26b-5p
- hsa-miR-29c-3p
- hsa-miR-3074-5p
- hsa-miR-30b-5p
- hsa-miR-30e-5p
- hsa-miR-3136-5p
- hsa-miR-3150b-3p
- hsa-miR-3173-5p
- hsa-miR-3194-5p
- hsa-miR-32-5p
- hsa-miR-3202
- hsa-miR-338-3p
- hsa-miR-339-3p
- hsa-miR-342-3p
- hsa-miR-3609
- hsa-miR-361-3p
- hsa-miR-3613-5p
- hsa-miR-3614-5p
- hsa-miR-3615
- hsa-miR-363-3p
- hsa-miR-3667-3p
- hsa-miR-3690
- hsa-miR-371b-5p
- hsa-miR-374a-5p
- hsa-miR-374b-5p
- hsa-miR-378c
- hsa-miR-378d
- hsa-miR-3909
- hsa-miR-3916
- hsa-miR-3922-3p
- hsa-miR-425-5p
- hsa-miR-4433b-5p
- hsa-miR-4446-3p
- hsa-miR-451a
- hsa-miR-4685-3p
- hsa-miR-4687-5p
- hsa-miR-4772-5p
- hsa-miR-4781-3p
- hsa-miR-5193
- hsa-miR-548au-5p
- hsa-miR-548e-3p
- hsa-miR-548j-5p
- hsa-miR-548w
- hsa-miR-5690
- hsa-miR-627-5p
- hsa-miR-642a-3p
- hsa-miR-6501-5p
- hsa-miR-6503-3p
- hsa-miR-651-5p
- hsa-miR-6516-3p
- hsa-miR-652-3p
- hsa-miR-659-5p
- hsa-miR-664a-3p
- hsa-miR-664b-3p
- hsa-miR-6718-5p
- hsa-miR-6741-3p
- hsa-miR-6769b-3p
- hsa-miR-6774-3p
- hsa-miR-6802-3p
- hsa-miR-6803-3p
- hsa-miR-6837-3p
- hsa-miR-6842-3p
- hsa-miR-6855-3p
- hsa-miR-766-3p
- hsa-miR-7705
- hsa-miR-7846-3p
- hsa-miR-873-5p

microRNA set: Leukocyte
